Organism: Caenorhabditis elegans
Source: Gene Ontology annotations
Aspect: molecular function
Evidence codes: IPI physical interaction

Genes annotated directly (1):
- kal-1 (WAP-type 'four-disulfide core): enables, IPI with sdn-1 PMID:16677626

GO term: syndecan binding
Binding to syndecan, an integral membrane proteoglycan (250-300 kDa) associated largely with epithelial cells.
Identifier: GO:0045545
Parent terms: is a proteoglycan binding
